Organism: Mus musculus
Source: Alliance of Genome Resources curated wild-type expression (part 3 of 3)
Aspect: anatomical structure

Genes expressed here, continued:
- Kmt2e: (TS22, RNA in situ) PMID:14681479
- Abcd3: (TS22, RNA in situ) PMID:14681479
- Mdh2: (TS22, RNA in situ) PMID:14681479
- Suox: (TS22, RNA in situ) PMID:14681479
- Gnpnat1: (TS22, RNA in situ) PMID:14681479
- Myl3: (TS17, RNA in situ) PMID:10679931; (TS23, RNA in situ) PMID:21267068
- Prmt2: (TS22, RNA in situ) PMID:14681479
- Map3k2: (TS22, RNA in situ) PMID:14681479
- Gpd2: (TS22, RNA in situ) PMID:14681479
- Macroh2a1: (TS22, RNA in situ) PMID:14681479
- Nkx2-4: (TS22, RNA in situ) PMID:14681479
- Wnk4: (TS23, RNA in situ) PMID:21267068
- Acaa2: (TS22, RNA in situ) PMID:14681479
- Ccnl2: (TS22, RNA in situ) PMID:14681479
- Chd2: (TS22, RNA in situ) PMID:14681479
- Fgf10: (TS22, RNA in situ) PMID:14681479
- Farsa: (TS22, RNA in situ) PMID:14681479
- Sdhb: (TS22, RNA in situ) PMID:14681479
- Lrrc4b (leucine rich repeat containing 4B): (TS17, RNA in situ) PMID:18848646
- Sem1: (TS22, RNA in situ) PMID:14681479
- Bach1: (TS22, RNA in situ) PMID:14681479
- Plpp1: (TS22, RNA in situ) PMID:14681479
- Prrc2c: (TS28, RT-PCR) PMID:34092116
- Fgf9: (TS22, RNA in situ) PMID:14681479
- Lsamp: (TS22, RNA in situ) PMID:14681479
- Apela (apelin receptor early endogenous ligand): (TS21, RT-PCR) PMID:20153842; (TS17, RT-PCR) PMID:20153842; 1 more
- Smpd3 (sphingomyelin phosphodiesterase 3, neutral): (TS22, RNA in situ) PMID:14681479
- Mid2: (TS22, RNA in situ) PMID:14681479
- Fgfr2: (TS22, RNA in situ) PMID:14681479
- Sertad4b: (TS22, RNA in situ) PMID:14681479
- Timp2: (TS23, RNA in situ) PMID:9285822
- Tkt: (TS22, RNA in situ) PMID:14681479
- Soat1: (TS22, RNA in situ) PMID:14681479
- Syt3: (TS22, RNA in situ) PMID:14681479
- Smc1a: (TS22, RNA in situ) PMID:14681479
- Dusp1: (TS22, RNA in situ) PMID:14681479
- Tacr1: (TS22, RNA in situ) PMID:14681479
- Galk1: (TS22, RNA in situ) PMID:14681479
- Myl1: (TS21, RNA in situ) PMID:9689582; (TS22, RNase protection) PMID:8754853; 10 more
- Ca15: (TS22, RNA in situ) PMID:14681479
- Rbm20: (TS23, RNA in situ) PMID:21267068
- Col6a2: (TS22, RNA in situ) PMID:12466854
- Me3: (TS22, RNA in situ) PMID:14681479
- Pcx: (TS22, RNA in situ) PMID:14681479
- Aco2 (aconitase 2, mitochondrial): (TS22, RNA in situ) PMID:14681479; (TS23, RNA in situ) PMID:21267068
- Ddost: (TS22, RNA in situ) PMID:14681479
- Adipor2: (TS20, RNA in situ) PMID:15939384; (TS28, knock-in reporter); 1 more
- Tmed2 (transmembrane p24 trafficking protein 2): (TS28, RT-PCR) PMID:36627242
- Dkk3: (TS22, RNA in situ) PMID:14681479
- Jph2: (TS28, northern) PMID:15541368; (TS24, northern) PMID:15541368
- Dazap1: (TS22, RNA in situ) PMID:14681479
- Atp8a1: (TS28, knock-in reporter)
- Phf2: (TS22, RNA in situ) PMID:14681479
- Nfia: (TS22, RNA in situ) PMID:14681479
- Arid5a: (TS22, RNA in situ) PMID:14681479
- Pde4a: (TS22, RNA in situ) PMID:14681479
- Cbx5: (TS22, RNA in situ) PMID:14681479
- Ctnna2: (TS22, RNA in situ) PMID:14681479
- Axl: (TS28, knock-in reporter)
- Efna1 (ephrin A1): (TS22, RNA in situ) PMID:14681479
- Hopx: (TS23, RNA in situ) PMID:21267068; (TS20, RNA in situ) PMID:12297046; 2 more
- Pcyt2: (TS22, RNA in situ) PMID:14681479
- Otp: (TS22, RNA in situ) PMID:14681479
- Cyp26a1: (TS22, RNA in situ) PMID:14681479
- Qars1 (glutaminyl-tRNA synthetase 1): (TS22, RNA in situ) PMID:14681479
- Ptch2 (patched 2): (TS28, knock-in reporter)
- Myom2: (TS24, RT-PCR) PMID:18177667; (TS28, RT-PCR) PMID:18177667
- Tnfrsf12a: (TS20, RNA in situ) PMID:19349318; (TS28, western) PMID:19349318
- Akr1a1: (TS22, RNA in situ) PMID:14681479
- St6galnac5: (TS22, RNA in situ) PMID:14681479
- Tubb4a (tubulin, beta 4A class IVA): (TS22, RNA in situ) PMID:14681479
- Map3k7cl: (TS22, RNA in situ) PMID:14681479; (TS22, RNA in situ) PMID:12466854
- Chkb (choline kinase beta): (TS22, RNA in situ) PMID:14681479
- Frmd5: (TS23, RNA in situ) PMID:21267068
- Uqcrc1: (TS22, RNA in situ) PMID:14681479
- Map4k3: (TS22, RNA in situ) PMID:14681479
- Ascl2: (TS22, RNA in situ) PMID:14681479
- Mybphl (myosin binding protein H-like): (TS23, RNA in situ) PMID:21267068
- Ptpn12: (TS16, RNA in situ) PMID:17070019
- Bmpr1a: (TS22, RNA in situ) PMID:14681479
- Vars1: (TS22, RNA in situ) PMID:14681479
- Klf2: (TS22, RNA in situ) PMID:14681479
- Acly: (TS22, RNA in situ) PMID:14681479
- Mtmr6: (TS22, RNA in situ) PMID:14681479
- Plekha7: (TS23, RNA in situ) PMID:21267068
- E2f4: (TS22, RNA in situ) PMID:14681479
- Nudt21 (nudix hydrolase 21): (TS22, RNA in situ) PMID:14681479
- L2hgdh (L-2-hydroxyglutarate dehydrogenase): (TS22, RNA in situ) PMID:14681479
- Wnk1: (TS22, RNA in situ) PMID:14681479
- Pde4d: (TS22, RNA in situ) PMID:14681479
- Gsta13: (TS22, RNA in situ) PMID:14681479
- Cdk13: (TS28, knock-in reporter) PMID:31440507
- Cbr1: (TS22, RNA in situ) PMID:12466854; (TS22, RNA in situ) PMID:14681479
- Tgds: (TS22, RNA in situ) PMID:14681479
- Stk25: (TS22, RNA in situ) PMID:14681479
- Zeb2: (TS22, RNA in situ) PMID:14681479; (TS24, RNA in situ) PMID:15006694
- Emilin1: (TS28, RT-PCR) PMID:14996434
- Dnajb9: (TS22, RNA in situ) PMID:14681479
- Sema5a: (TS22, RNA in situ) PMID:14681479
- Alk (anaplastic lymphoma kinase): (TS21, immunohistochemistry) PMID:16458083
- Lamb1: (TS20, RNA in situ) PMID:8359228
- Ntm: (TS22, RNA in situ) PMID:14681479
- Mthfd2: (TS22, RNA in situ) PMID:14681479
- Cracd: (TS20, RT-PCR) PMID:31234534; (TS17, RNA in situ) PMID:31234534; 2 more
- Myocd: (TS20, RNA in situ) PMID:12640126; (TS17, RNA in situ) PMID:11439182; 4 more
- Pln: (TS28, RT-PCR) PMID:25640239; (TS22, RNA in situ) PMID:14681479; 2 more
- Atp5mc3: (TS22, RNA in situ) PMID:14681479
- Fzd8: (TS28, knock-in reporter)
- Gsta1 (glutathione S-transferase, alpha 1 (Ya)): (TS22, RNA in situ) PMID:14681479
- Ube3b: (TS22, RNA in situ) PMID:14681479
- Ak4: (TS22, RNA in situ) PMID:14681479
- Igf2: (TS22, RNA in situ) PMID:14681479
- Ubash3a: (TS22, RNA in situ) PMID:12466854
- Tcf4: (TS22, RNA in situ) PMID:14681479
- Sema6c: (TS28, knock-in reporter)
- Pax6: (TS22, RNA in situ) PMID:17953485
- Hs6st1: (TS22, RNA in situ) PMID:14681479
- Golga4: (TS22, RNA in situ) PMID:14681479
- Cct8: (TS22, RNA in situ) PMID:12466854
- Aldoa: (TS22, RNA in situ) PMID:14681479
- Tcf7l2: (TS22, RNA in situ) PMID:17953485; (TS22, RNA in situ) PMID:14681479
- Ddx3x: (TS22, RNA in situ) PMID:14681479
- Lhx3: (TS22, RNA in situ) PMID:14681479
- Spast: (TS22, RNA in situ) PMID:14681479
- Gtf2ird1: (TS23, knock-in reporter) PMID:17239664; (TS15, knock-in reporter) PMID:17239664; 1 more
- Sult2b1 (sulfotransferase family, cytosolic, 2B, member 1): (TS22, RNA in situ) PMID:14681479
- Gaa: (TS28, RNA in situ) PMID:10233847
- Etl4: (TS19, knock-in reporter) PMID:16204209
- Aire: (TS22, RNA in situ) PMID:12466854; (TS22, RNA in situ) PMID:14681479
- Pcyt1b: (TS22, RNA in situ) PMID:14681479
- Adipor1: (TS23, RNA in situ) PMID:15939384; (TS20, RNA in situ) PMID:15939384
- Tbr1 (T-box brain transcription factor 1): (TS22, RNA in situ) PMID:14681479
- Os9: (TS22, RNA in situ) PMID:14681479
- Ntrk3: (TS22, RNA in situ) PMID:14681479; (TS27, immunohistochemistry) PMID:8841198
- Dnmt3l: (TS22, RNA in situ) PMID:14681479
- Wt1: (TS22, RNA in situ) PMID:14681479
- Smyd1: (TS15, RT-PCR) PMID:25336743
- Lrig1: (TS22, RNA in situ) PMID:14681479
- Maz: (TS22, RNA in situ) PMID:14681479
- Pld3: (TS22, RNA in situ) PMID:14681479
- Gm5795: (TS23, RNA in situ) PMID:21267068
- Bub1b: (TS22, RNA in situ) PMID:14681479
- Hepacam: (TS22, RNA in situ) PMID:14681479; (TS22, RNA in situ) PMID:17953485
- Papss2 (3'-phosphoadenosine 5'-phosphosulfate synthase 2): (TS22, RNA in situ) PMID:14681479
- Tomm70a: (TS22, RNA in situ) PMID:14681479
- Siah1b: (TS22, RNA in situ) PMID:14681479
- Slc27a1: (TS22, RNA in situ) PMID:14681479
- Eno3: (TS22, RNA in situ) PMID:14681479; (TS15, RNA in situ) PMID:1525038
- Cd38: (TS22, RNA in situ) PMID:14681479
- Ednrb: (TS19, knock-in reporter) PMID:12812796
- Adk: (TS22, RNA in situ) PMID:14681479
- Slc6a9: (TS28, knock-in reporter)
- Nr2f6: (TS22, RNA in situ) PMID:14681479
- Thbs4: (TS28, knock-in reporter)
- Nkain4: (TS22, RNA in situ) PMID:14681479
- Myh3: (TS23, RNA in situ) PMID:21267068
- Ip6k1: (TS22, RNA in situ) PMID:14681479
- Adcy8: (TS22, RNA in situ) PMID:14681479; (TS22, RNA in situ) PMID:17953485
- Smpx: (TS23, RNA in situ) PMID:21267068; (TS22, RNA in situ) PMID:14681479
- Kcnj15: (TS22, RNA in situ) PMID:14681479; (TS22, RNA in situ) PMID:12466854
- Dusp10: (TS22, RNA in situ) PMID:14681479
- Cited2: (TS22, RNA in situ) PMID:14681479
- Nf1: (TS16, immunohistochemistry) PMID:8314000
- Pecam1: (TS15, immunohistochemistry) PMID:27389484; (TS15, immunohistochemistry) PMID:11094083
- Pdk3 (pyruvate dehydrogenase kinase, isoenzyme 3): (TS22, RNA in situ) PMID:14681479
- Hic2: (TS17, knock-in reporter) PMID:24748541; (TS15, knock-in reporter) PMID:24748541
- Ube2k (ubiquitin-conjugating enzyme E2K): (TS22, RNA in situ) PMID:14681479
- Ncor2: (TS19, RNA in situ) PMID:10097068
- Tab2: (TS22, RNA in situ) PMID:14681479
- Slc9a6: (TS28, knock-in reporter)
- Mecom: (TS22, RNA in situ) PMID:14681479
- Negr1: (TS22, RNA in situ) PMID:14681479
- Inhba: (TS17, RNA in situ) PMID:9707328
- Ndufs1 (NADH:ubiquinone oxidoreductase core subunit S1): (TS22, RNA in situ) PMID:14681479
- Brwd1: (TS22, RNA in situ) PMID:14681479; (TS22, RNA in situ) PMID:12466854
- Aff3: (TS22, RNA in situ) PMID:14681479
- 4930555G01Rik: (TS23, RNA in situ) PMID:21267068
- Slc6a1 (solute carrier family 6 (neurotransmitter transporter, GABA), member 1): (TS22, RNA in situ) PMID:17953485; (TS22, RNA in situ) PMID:14681479
- Rbpms (RNA binding protein gene with multiple splicing): (TS17, RNA in situ) PMID:10096065; (TS15, RNA in situ) PMID:10096065
- Cacna1g: (TS22, immunohistochemistry) PMID:11230107
- Slit2: (TS22, RNA in situ) PMID:14681479
- Col18a1: (TS22, RNA in situ) PMID:14681479
- Bhlhe41: (TS24, RNA in situ) PMID:12175508; (TS22, RNA in situ) PMID:12175508; 1 more
- Rtn2: (TS22, RNA in situ) PMID:14681479
- Gapdh: (TS22, RNA in situ) PMID:14681479
- Mylip: (TS22, RNA in situ) PMID:14681479
- Adamts1: (TS22, RNA in situ) PMID:12466854; (TS22, RNA in situ) PMID:14681479
- Cth: (TS22, RNA in situ) PMID:14681479
- Pde1a: (TS22, RNA in situ) PMID:14681479
- Cdh11: (TS22, RNA in situ) PMID:14681479
- Spatc1l: (TS22, RNA in situ) PMID:12466854
- Slc8a1: (TS28, RT-PCR) PMID:9530817; (TS26, RT-PCR) PMID:9530817; 2 more
- App: (TS22, RNA in situ) PMID:12466854; (TS22, RNA in situ) PMID:14681479
- Syt1: (TS22, RNA in situ) PMID:14681479
- Osr1: (TS17, RNA in situ) PMID:16223478; (TS19, RNA in situ) PMID:16223478; 2 more
- Gask1b: (TS17, RNA in situ) PMID:18956345
- Hars1: (TS22, RNA in situ) PMID:14681479
- Adcy5: (TS22, RNA in situ) PMID:14681479
- Sirt1: (TS24, immunohistochemistry) PMID:14706864; (TS20, immunohistochemistry) PMID:14706864; 1 more
- Emilin2: (TS28, RT-PCR) PMID:14996434
- Dct: (TS22, RNA in situ) PMID:14681479
- Reln: (TS22, RNA in situ) PMID:14681479
- Apobec3: (TS22, RNA in situ) PMID:14681479
- Gpx8: (TS22, RNA in situ) PMID:14681479
- Fdps: (TS22, RNA in situ) PMID:14681479
- Ezr: (TS22, RNA in situ) PMID:14681479
- Mgst1: (TS22, RNA in situ) PMID:14681479
- Glud1: (TS22, RNA in situ) PMID:14681479
- Dll1: (TS22, RNA in situ) PMID:14681479
- Meis2: (TS22, RNA in situ) PMID:14681479
- Hnrnpdl: (TS22, RNA in situ) PMID:14681479
- Ets1: (TS22, RNA in situ) PMID:14681479
- Pgrmc1: (TS22, RNA in situ) PMID:14681479
- Ccn4: (TS23, RNA in situ) PMID:21267068
- Gas5: (TS22, RNA in situ) PMID:14681479
- Atp2a2: (TS28, RT-PCR) PMID:25640239
- Prkcz: (TS22, RNA in situ) PMID:14681479
- Ak2: (TS22, RNA in situ) PMID:14681479
- Mtmr2: (TS28, knock-in reporter)
- Por: (TS22, RNA in situ) PMID:14681479
- Atf6b: (TS22, RNA in situ) PMID:14681479
- Cnot1: (TS22, RNA in situ) PMID:14681479
- Trim25: (TS22, RNA in situ) PMID:14681479
- Setd5: (TS22, RNA in situ) PMID:14681479
- 5430431A17Rik: (TS21, RNA in situ) PMID:36877136; (TS23, RNA in situ) PMID:36877136
- Etfdh: (TS22, RNA in situ) PMID:14681479
- Neo1: (TS22, RNA in situ) PMID:14681479
- Mest: (TS23, RNA in situ) PMID:21267068
- Cstb: (TS22, RNA in situ) PMID:12466854
- Hunk: (TS22, RNA in situ) PMID:12466854
- Shc4 (SHC (Src homology 2 domain containing) family, member 4): (TS20, immunohistochemistry) PMID:21117147
- Gria1: (TS22, RNA in situ) PMID:17953485; (TS22, RNA in situ) PMID:14681479
- Atp1b1: (TS23, RNA in situ) PMID:21267068; (TS22, RNA in situ) PMID:14681479
- Sox9: (TS22, RNA in situ) PMID:14681479; (TS15, immunohistochemistry) PMID:12883905
- Pde9a: (TS22, RNA in situ) PMID:14681479
- Tesk2: (TS22, RNA in situ) PMID:14681479
- Itga4: (TS22, RNA in situ) PMID:14681479
- Myh7b: (TS28, RT-PCR) PMID:20154144
- Avp: (TS22, RNA in situ) PMID:17953485; (TS22, RNA in situ) PMID:14681479
- Cnppd1: (TS23, RNA in situ) PMID:21267068
- Nkx2-1: (TS22, RNA in situ) PMID:14681479
- Abcc5: (TS22, RNA in situ) PMID:14681479
- Dlx1: (TS22, RNA in situ) PMID:14681479
- Nek6 (NIMA (never in mitosis gene a)-related expressed kinase 6): (TS22, RNA in situ) PMID:14681479
- Tenm3: (TS22, RNA in situ) PMID:14681479
- Prkcd: (TS21, immunohistochemistry) PMID:23305608; (TS15, immunohistochemistry) PMID:23305608
- Wnt10a: (TS19, RNA in situ) PMID:18364260
- Esrra: (TS28, knock-in reporter); (TS25, RNA in situ) PMID:9256346; 2 more
- Kcne2: (TS22, RNA in situ) PMID:14681479; (TS17, RNA in situ) PMID:12466854
- Lats2: (TS28, knock-in reporter)
- Bace2: (TS22, RNA in situ) PMID:14681479
- Pde3a: (TS22, RNA in situ) PMID:14681479
- Atp1a1 (ATPase, Na+/K+ transporting, alpha 1 polypeptide): (TS15, RNA in situ) PMID:8203495; (TS22, RNA in situ) PMID:14681479; 1 more
- Grk5: (TS28, knock-in reporter)
- Pfkfb3: (TS22, RNA in situ) PMID:14681479
- Tle1: (TS22, RNA in situ) PMID:14681479
- Entpd1: (TS22, RNA in situ) PMID:14681479
- Vhl: (TS21, RNA in situ) PMID:8521303; (TS24, RNA in situ) PMID:8521303
- Lars1: (TS22, RNA in situ) PMID:14681479
- Ptbp2: (TS22, RNA in situ) PMID:14681479
- Idh1: (TS22, RNA in situ) PMID:14681479
- Ptprd: (TS22, RNA in situ) PMID:14681479
- Mif: (TS22, RNA in situ) PMID:14681479
- Adgrb2: (TS28, knock-in reporter)
- Atp5po: (TS22, RNA in situ) PMID:12466854
- Ociad1: (TS19, immunohistochemistry) PMID:12889067
- Sema3a: (TS22, RNA in situ) PMID:14681479
- Akap8: (TS22, RNA in situ) PMID:14681479
- Klf13: (TS20, immunohistochemistry) PMID:17053787; (TS23, immunohistochemistry) PMID:28164238; 2 more
- Arhgap11a (Rho GTPase activating protein 11A): (TS22, RNA in situ) PMID:14681479
- Adrb1: (TS27, RT-PCR) PMID:11448841
- Pla2g2f: (TS22, RNA in situ) PMID:14681479
- Kifc5b: (TS22, RNA in situ) PMID:14681479
- S100a10: (TS22, RNA in situ) PMID:14681479
- Myh6: (TS22, RT-PCR) PMID:28806941; (TS27, RT-PCR) PMID:28806941; 6 more
- Gabrb2: (TS22, RNA in situ) PMID:17953485; (TS22, RNA in situ) PMID:14681479
- Col13a1: (TS20, RNA in situ) PMID:18481090
- Pola2: (TS22, RNA in situ) PMID:14681479
- Cd81: (TS22, RNA in situ) PMID:14681479
- Cox6b1: (TS22, RNA in situ) PMID:14681479
- Snca: (TS28, immunohistochemistry) PMID:20079841
- Hdc: (TS23, RNA in situ) PMID:21267068; (TS22, RNA in situ) PMID:14681479
- Plcz1: (TS22, RNA in situ) PMID:14681479
- Mapk1: (TS22, RNA in situ) PMID:14681479
- Gm3099: (TS23, RNA in situ) PMID:21267068
- Adcy6: (TS22, RNA in situ) PMID:14681479
- Isl1: (TS26, immunohistochemistry) PMID:15703750
- Cdc14a: (TS22, RNA in situ) PMID:14681479
- Polr3h: (TS22, RNA in situ) PMID:14681479
- Tsc22d1: (TS22, RNA in situ) PMID:14681479
- Mtcl3: (TS22, RNA in situ) PMID:14681479
- Jarid2: (TS22, RNA in situ) PMID:14681479
- Mupc: (TS22, RNA in situ) PMID:14681479
- Irx5: (TS21, RNA in situ) PMID:11118473; (TS15, RNA in situ) PMID:10704856; 3 more
- Mybpc3: (TS22, RNA in situ) PMID:14681479
- Maob: (TS23, immunohistochemistry) PMID:12900932; (TS19, RNA in situ) PMID:12900932
- Cpz: (TS22, RNA in situ) PMID:14681479
- Urb1: (TS22, RNA in situ) PMID:12466854
- Ctsa: (TS22, RNA in situ) PMID:14681479
- Snap91: (TS23, RNA in situ) PMID:21267068
- Psmc3: (TS22, RNA in situ) PMID:14681479
- Hand1: (TS15, RNA in situ) PMID:9576835; (TS15, knock-in reporter) PMID:16680724; 1 more
- Cox4i1: (TS22, RNA in situ) PMID:14681479
- Myom1: (TS22, RNA in situ) PMID:14681479; (TS28, RT-PCR) PMID:18177667; 1 more
- Ip6k2: (TS22, RNA in situ) PMID:14681479
- Vcan: (TS15, immunohistochemistry) PMID:9734475; (TS16, RNA in situ) PMID:9734475; 1 more
- Slc38a10: (TS22, RNA in situ) PMID:14681479
- Nfix: (TS22, RNA in situ) PMID:14681479
- Lhx4: (TS22, RNA in situ) PMID:14681479
- Gata2: (TS22, RNA in situ) PMID:14681479
- Arf3: (TS22, RNA in situ) PMID:14681479
- Tead3: (TS17, RNA in situ) PMID:11437454; (TS15, RNA in situ) PMID:11437454
- Ttc3: (TS22, RNA in situ) PMID:14681479
- Itgb5: (TS23, RNA in situ) PMID:11936189; (TS27, RNA in situ) PMID:11936189
- Calm2: (TS22, RNA in situ) PMID:14681479
- Otx2: (TS22, RNA in situ) PMID:14681479
- Taf3: (TS22, RNA in situ) PMID:14681479
- Arid1b: (TS22, RNA in situ) PMID:14681479
- Dmd: (TS19, RNA in situ) PMID:1429837
- mt-Co3: (TS22, RNA in situ) PMID:14681479
- Aadac: (TS22, RNA in situ) PMID:14681479
- Zfpm1 (zinc finger protein, multitype 1): (TS22, RNA in situ) PMID:14681479
- Pigk: (TS22, RNA in situ) PMID:14681479
- Rnf11: (TS22, RNA in situ) PMID:14681479
- Apbb1: (TS22, RNA in situ) PMID:14681479
- Aff2: (TS17, RNA in situ) PMID:9467002
- Dlx3: (TS22, RNA in situ) PMID:14681479
- Echdc2: (TS22, RNA in situ) PMID:14681479
- Sdhc: (TS22, RNA in situ) PMID:14681479
- Gdf5: (TS21, RNA in situ) PMID:14613311
- Pou3f1: (TS22, RNA in situ) PMID:14681479
- Galk2: (TS22, RNA in situ) PMID:14681479
- C2cd2: (TS22, RNA in situ) PMID:12466854
- Tgfb2 (transforming growth factor, beta 2): (TS21, RNA in situ) PMID:12815630; (TS17, immunohistochemistry) PMID:7687212
- Efnb1: (TS22, RNA in situ) PMID:14681479
- Meox2: (TS20, immunohistochemistry) PMID:9118475; (TS21, immunohistochemistry) PMID:9118475
- Shroom3: (TS17, knock-in reporter) PMID:32511952
- Prkd1: (TS22, RNA in situ) PMID:16377259
- Qrfprl: (TS22, RNA in situ) PMID:14681479
- Csrp3: (TS28, northern) PMID:9815145; (TS28, RNA in situ) PMID:9039266; 3 more
- Kcne3 (potassium voltage-gated channel, Isk-related subfamily, gene 3): (TS22, RNA in situ) PMID:11557234
- Col6a1: (TS22, RNA in situ) PMID:12466854; (TS22, RNA in situ) PMID:14681479
- Plcg2: (TS22, RNA in situ) PMID:14681479
- Ippk: (TS22, RNA in situ) PMID:14681479
- Lta4h: (TS22, RNA in situ) PMID:14681479
- Eno1: (TS22, RNA in situ) PMID:14681479
- Rhox5: (TS22, RNA in situ) PMID:14681479
- Pde2a (phosphodiesterase 2A, cGMP-stimulated): (TS22, RNA in situ) PMID:14681479
- Aldh7a1: (TS22, RNA in situ) PMID:14681479
- Tst: (TS22, RNA in situ) PMID:14681479
- Gsta2: (TS22, RNA in situ) PMID:14681479
- Zfpm2: (TS21, RNA in situ) PMID:11382775; (TS19, RNA in situ) PMID:10330188
- Adh5 (alcohol dehydrogenase 5 (class III), chi polypeptide): (TS22, RNA in situ) PMID:14681479
- Shroom1: (TS22, RNA in situ) PMID:14681479
- Plcb1: (TS22, RNA in situ) PMID:14681479
- Ripply3: (TS22, RNA in situ) PMID:12466854
- Manba: (TS22, RNA in situ) PMID:14681479
- Acad9: (TS22, RNA in situ) PMID:14681479
- Smad1 (SMAD family member 1): (TS22, RNA in situ) PMID:14681479
- Ap2b1: (TS22, RNA in situ) PMID:14681479
- Trpm2: (TS22, RNA in situ) PMID:12466854
- Prkaca: (TS22, RNA in situ) PMID:14681479
- Pde4dip: (TS22, RNA in situ) PMID:14681479
- Sod1: (TS22, RNA in situ) PMID:14681479
- Polr2l: (TS22, RNA in situ) PMID:14681479
- Gpx7: (TS22, RNA in situ) PMID:14681479
- Csl: (TS22, RNA in situ) PMID:14681479
- Enpp2: (TS22, RNA in situ) PMID:14681479
- Per2: (TS22, RNA in situ) PMID:14681479
- Tpm1: (TS23, RNA in situ) PMID:21267068
- Cdkn1c (cyclin dependent kinase inhibitor 1C): (TS22, RNA in situ) PMID:14681479
- Tk1 (thymidine kinase 1): (TS22, RNA in situ) PMID:14681479
- Igf2r: (TS15, RNA in situ) PMID:1319896; (TS19, RNA in situ) PMID:1319896
- Pde7b (phosphodiesterase 7B): (TS22, RNA in situ) PMID:14681479
- Epor: (TS17, RNA in situ) PMID:10409505
- Pgk1: (TS22, RNA in situ) PMID:14681479
- Plcd3: (TS22, RNA in situ) PMID:14681479
- Cux1: (TS22, RNA in situ) PMID:14681479
- Gbp2 (guanylate binding protein 2): (TS22, RNA in situ) PMID:14681479

Further genes annotated to more specific terms (181):
2010110K18Rik, 9030622O22Rik, Abhd2, Adamts10, Adamts15, Adm, Ahsg, Aimp1, Angpt1, Aplnr, Arf6, Ate1, Atp1a3, Bcl2a1a, Bmp7, Bmx, Bvht, Cacnb2, Cacnb4, Cap2, Carmn, Cav1, Cav3, Ccdc3, Cd248,
Cd34, Cemip2, Cenpu, Clock, Col1a1, Col1a2, Col8a1, Col8a2, Corin, Crabp2, Cthrc1, Ctnna3, Cxcr4, Cybb, D030025E07Rik, Dag1, Dennd2b, Dhh, Dhrs7, Dkk1, Dmpk, Dok5, Dpp4, Edn1, Ednra,
Egfl7, Eng, Epha4, Erbb3, Erbb4, Esam, Etv1, Etv4, Etv5, Evc, Evc2, Fendrr, Fgf13, Fkbp10, Fn1, Foxc2, Foxo1, Gata5, Gm19656, Gm44934, Gm45188, Gsc, H19, Hacd1, Hcn4,
Hey2, Hmgn2, Hsp90b1, Hspa5, Ifitm3, Igfbp5, Igsf8, Irx4, Irx6, Itga7, Itgb1, Jag1, Kcnk3, Kcnq1, Kit, Klhl30, Kmt5b, Lmo7, Lratd1, Lrrc10, Mcf2l, Megf10, Meis1, Met, Mfap2,
Miat, Mir199a-1, Mir199a-2, Mir1a-1, Mir1a-2, Mir1b, Mir503hg, Mtf2, Mylpf, Myoz2, Myzap, Naca, Nbn, Nck1, Nos3, Nrg1, Nrg2, Nrp1, Nt5c3, Ntn1, Oasl2, Or52e19b, Ostf1, Pald1, Pam16,
Pcdh1, Pcgf1, Pdpn, Per1, Plekhg5, Prss35, Prss50, Ptn, Rapgef5, Rbp7, Rnf20, Robo2, Rock2, Rspo3, S100a1, S1pr1, Scn1b, Scpep1, Sdcbp, Smad2, Smad9, Smarca2, Snrk, Speg, Spred2,
Srf, Stc1, Tardbp, Tbx2, Tek, Tfap2d, Tgfbr2, Timp4, Tll1, Tmsb4x, Tnni2, Tnnt1, Tnnt2, Tnr, Trim55, Trim72, Tubg1, Tubg2, Unc13c, Vasn, Vwf, Wnt1, Wnt10b, Wnt2b, Wnt3,
Wnt5a, Wnt5b, Wnt6, Wnt7a, Wnt7b, Yaf2

Structure: heart atrium
Identifier: EMAPA:16688
Parent terms: part of heart
Child terms with annotated genes: common atrial chamber (143); interatrial septum (51); left atrium (93); right atrium (117); atrium endocardial lining (51); atrium cardiac muscle (166); atrium auricular region (5)
